Organism: Homo sapiens
Source: ChEA3 tissue library, endocrine glands
Content: genes co-expressed with the factor in samples of this tissue

Co-expressed genes (300):
THOC6, TRIM62, KCTD7, MED26, ELL, ZNF57, CHTF18, MXD1, ZSCAN9, ZNF263, PPP1R15A, RRN3, TBC1D22B, SBDSP1, TOP3A, ATG4D, OVGP1, CDKN2AIP, ERF, RLF, CCDC93, C5orf34, SGPP1, PPT1, CLCN5,
NEU1, TRMT2A, AC010240.2, ARHGEF33, USP36, ZNF787, LAMP2, ZSCAN20, RFX1, SLC7A5P2, ATP6V0D1, GEM, CTU1, ZNF35, NFKBIB, SCML1, EZH2, VCPKMT, MIA, ZNF878, ZBTB21, CABLES2, PEX14, TRMT1, WDR49,
RAB8B, GBA1, KYAT1, CTNS, ZSWIM4, CLCF1, DHX37, ODC1, AC004980.7, ZFYVE1, RBM27, FUBP1, TNPO2, TXNDC16, ZNF473, AMDHD2, MARK2P8, ILRUN, SEC61A2, HMGB1P14, LSMEM1, ARL5B, PPP1R18, ZNF887P, CBL,
CHUK, DOHH, KPNA4, PLAGL2, RSL1D1, M6PR, DLX2, ZNF367, VPS18, RNF114, MAPKAPK2, ADCY10, PNRC2P1, ZNF700, KDM5C, PI4K2A, FANCB, RBM24, PUM1, TFAP2E, AP5Z1, ZNF300, DCAF15, ZSCAN21, TET3,
CELF1, GET3, RELT, CACTIN, CSF1, ATG3, TRMT61A, PEA15, MAP3K19, MED1, SAMD8, ATG14, TMEM38B, VGF, MTND5P26, UBXN7, DNAJC8, TEX10, NUP58, TAF9, MEX3C, DNA2, PRPF39, GNRH1, PPM1AP1,
TAF4B, ZNF670, HDX, GPANK1, ADNP2, NCR3LG1, MYSM1, COX6A1P2, POFUT2, NUFIP2, RP11-14I17.1, HEXB, SNX8, MTND4P32, LCORL, RCOR1, SOCS4, CDK2, SLC3A2, TOR1B, RBM19, SCYL2, ZNF155, CHRM4, ZBTB11,
ELK1, LINGO3, AKAP17BP, C2orf66, POLR3D, ZNF654, MEX3D, SIRT1, AMH, CTD-2540L5.9, CCNT1, ZNF317, IFRD1, GLA, NEMP1, RNF185, NFIL3, RP11-507K12.1, RRAGD, NECAP1, PROCA1, TUFT1, SLC19A2, ADAM20, UBE4A,
EIF5, RARA, ZNF823, MEX3B, TNFSF9, ALKBH1, RHBDL1, YWHAG, SLC6A8, KIF24, AC002543.2, CAVIN1, TXLNG, TRIM3, RBM15, RPL12P24, FASTKD5, RP11-575G13.2, ZNF8-ERVK3-1, LY96, THOC1, HECA, RPL21P121, MARK2P17, MAGEA2,
LIG4, CDK11A, YJU2B, TMEM222, ZBTB34, ZNF322P1, BUD13, ZBTB10, ADAM11, RASAL2, CTB-75G16.1, OSTM1, HIF1A, RP11-392O18.2, ZC3H3, B3GNT5, ZBTB9, CEND1, LYPD1, NOP9, CTD-2410N18.5, ZNF394, RP11-45M22.4, PAQR3, DNAJC25-GNG10,
WDR47, LRTM3, PPP2R2A, AOC2, CTD-2561J22.2, ONECUT2, CDH24, CD300LB, RPRD1B, SPATA31F1, DMRTA1, CDK5R1, APC2, PNRC2, LEMD3, UBR4, WNT16, SHOX2, VAC14, ADM, THAP12P3, AFG2B, ARL8B, FBXO33, MAGEA2B,
GPATCH3, AC004980.10, FOXN2, C4orf46, TSC1, ZNF143, RP11-403B2.10, LRRC66, ZNF441, RP11-18B3.2, GATAD2A, SMCR8, MOB1A, GPC5, FERMT2, MCM7, NUMBL, TCF24, SMIM3, ATG2A, MAFG, GNG12, RLIG1, ZFTRAF1, RPS6KC1,
SLC35A2, H1-10, CBX5P1, RP11-393I2.2, AMD1, ADAT3, MAGEA3, BCL2L13, PVRIG2P, REM2, QKI, SPRTN, TMBIM6, FOXD1, DZIP1L, PLD6, KCNE4, KLF10, ZBTB40, ETF1, GPBP1L1, QSOX2, SDCBP, RP4-814D15.1, EAF1

Transcription factor: ZBTB17 (zinc finger and BTB domain containing 17)
